Disease: atrioventricular block
Species: Caenorhabditis elegans
Database: Alliance of Genome Resources disease annotations
Description: A heart conduction disease that is characterized by the impairment of the conduction between the atria and ventricles of the heart.
Identifier: DOID:0050820
Synonyms: Atrioventricular Blocks; Atrioventricular Conduction Block; Atrioventricular Conduction Blocks; AV block; AV blocks
Parent terms: is a heart conduction disease; is a Heart Block
Child terms with annotated genes: atrial heart septal defect 7 (1)
Evidence codes: IEA electronic annotation

Associated genes (7):
- mua-6 (Intermediate filament protein ifa-2): implicated via orthology, IEA based on LMNA (Hsa)
- ifa-3 (Intermediate filament protein ifa-3): implicated via orthology, IEA based on LMNA (Hsa)
- ceh-28 (Homeobox protein ceh-28): implicated via orthology, IEA based on NKX2-5 (Hsa)
- lmn-1 (Lamin-1): implicated via orthology, IEA based on LMNA (Hsa)
- ifc-1 (Intermediate filament protein ifc-1): implicated via orthology, IEA based on LMNA (Hsa)
- ifa-1 (Intermediate filament protein A;Intermediate filament protein ifa-1): implicated via orthology, IEA based on LMNA (Hsa)
- ifb-2 (Intermediate filament protein ifb-2): implicated via orthology, IEA based on LMNA (Hsa)
